Gene set: MP:0004905 decreased uterus weight
Species: Mus musculus
Database: Enrichr library MGI Mammalian Phenotype 2017
Set type: genes associated with a phenotype

Genes (16):
Bmal1 Cyp19a1 Egr1 Esr1 Fshr Kdm5b Kiss1 Kiss1r Lepr Lhx3 Mark2 Nsmf Tacr3 Ube3a Vdr Whrn
